Phenotype: capitellum trichoid sensillum
Species: Drosophila melanogaster
Database: FlyBase phenotype annotations (phenotypic class, or the anatomical structure affected)
Description: A trichoid sensillum of the capitellum. There are around 15-19 of these, all unpigmented. Close to 6 of these cluster into a group, the others are more dispersed.
Identifier: FBbt:00004414
Synonyms: capitella sensillum trichodeum; capitella trichoid sensillum; haltere external sensillum; haltere knob hair; Hes
Parent terms: is a haltere sensillum; is a trichoid sensillum; part of capitellum

Genes whose perturbation gives this phenotype (1):
- Ubx (Ultrabithorax): Ubx<ΔQA> (ectopic) PMID:16267091
